Organism: Homo sapiens
Source: CellMarker 2.0
Tissue: Amniotic fluid
Condition: normal

Marker genes (4):
- CD44 (CD44 molecule (IN blood group)): experiment (PMID 29241918)
- ENG (endoglin): experiment (PMID 29241918)
- NT5E (5'-nucleotidase ecto): reported as CD73; experiment (PMID 29241918)
- THY1 (Thy-1 cell surface antigen): reported as CD90; experiment (PMID 29241918)

Cell type: Amniotic fluid stem cell, Amniotic fluid
Cell Ontology: CL:0000034
Papers: Human amniotic fluid stem cells have better potential in early second trimester of pregnancy and can be reprogramed to iPS. Taiwanese journal of obstetrics & gynecology 2017 (PMID 29241918)
